Chrotomys gonzalesi: curated Gene Ontology annotations
Source: UniProt-GOA
Evidence codes: ISS sequence or structural similarity

mitochondrial inner membrane (cellular component, GO:0005743)
- MT-CYB (Cytochrome b): located in, ISS
